Set: LIDOCAINE
Species: Homo sapiens
Database: Enrichr library DGIdb Drug Targets 2024
Set type: protein targets of a drug or compound
Resource: https://dgidb.org/

Genes (14):
BDNF, EGFR, MPO, SCN10A, SCN11A, SCN1A, SCN2A, SCN3A, SCN4A, SCN5A, SCN7A, SCN8A, SCN9A, SLC1A1
